Organism: Homo sapiens
Source: ChEA3 tissue library, all tissues
Content: genes co-expressed with the factor in samples of this tissue

Co-expressed genes (300):
SERPINF2 F2 PROC ASGR2 F7 ITIH3 ASGR1 MST1 MST1P2 SLC38A3 FTCD C2 F11 APOH AGT SERPIND1 HGFAC PRODH2 HNF4A AMBP PAH C4A G6PC1 HPN SEMA4G
AGXT ABCC6 TF SLC13A5 SERPINA1 ADH6 MAT1A ORM2 ITIH1 ALB APOA5 FGL1 ITIH2 APOC4-APOC2 F5 C3 UGT2B10 GJB1 PIPOX ORM1 A1CF AHSG RBP4 CFI C8A
HPR CPB2 ALDH4A1 SAA4 ANG HGD APOC2 COL27A1 NR1I2 SERPINA11 APOM VTN SERPINA5 ABCG5 SLC22A7 C5 ABCG8 HPD A1BG ITIH4 SMLR1 ACSM5 GLYCTK PLG SERPINA4
C8B HYAL1 F12 SARDH APOC3 GCKR FGB SERPINA7 NR0B2 FGA DUSP9 CYP4A11 ACSM2B GCGR APOC1 CYP8B1 FGFR4 CIDEB C2orf72 HP CFB SLC25A47 CYP4F12 PCK2 FMO5
HAO1 SLC5A9 MBL2 POR TMPRSS6 SLC2A2 ABCC2 NR1H4 SEC16B GPT C3P1 AGFG2 HPX RAB17 RP5-966M1.6 TFR2 FGG CYP2D6 SLC22A1 RGN MASP2 ACSM2A ACOX2 SERPINC1 TMEM37
BHMT2 BPIFB2 INHBC AFM ADH4 SERPINF1 TM4SF5 KHK F10 UROC1 CHRD FABP1 UGT2B7 PGLYRP2 C4B ADH1A C4B_2 KLB APOB CYP4F2 KNG1 TAT SLC28A1 CYP2C9 UGT1A4
CYP2C8 CREB3L3 RP4-608O15.3 RETSAT GLTPD2 ANGPTL8 SLC39A14 APOA2 IGFBP1 DPYS MST1L CYP2E1 HLF C6 CFHR3 PCK1 CYP4A22 PCYT2 ECHDC2 MTND4P20 UGT2B27P CPN2 ADH1B EHHADH APOF
HSD17B6 OTC F9 ALDH1L1 C4BPA CPN1 TDO2 ANGPTL3 A2M RP11-903H12.5 FMO3 ACSS2 RBP5 SLC17A2 IGF2 SELENOP PC SERPINA10 GYS2 RP11-407N17.3 HRG ARG1 C9 NPC1L1 GPC3
SLC39A5 CFHR5 SLC17A9 HAO2 CHDH CRYAA FOXA3 PON1 EPHX1 GNMT NOTUM HNF1A CYP2B6 BAAT SLCO1B1 RP11-404G16.2 ENTPD5 CFHR2 APCS F13B PLGLB2 DHRS2 ABCB4 MAOB SDS
ASL SERPINA3 GLYAT HAAO PCSK6 TMT1A GC PIGZ CP RHBG PON3 UGT2B4 AKR1C4 CYP2A6 SLC22A31 IGFALS CES1 ABCC6P1 GPT2 C1orf115 SLC17A4 SLC38A4 ACOT12 EXOC3L4 ALDH2
SLC26A1 AGMAT CYP2C18 CFHR1 SULT2A1 LDHD NEU4 SLC22A10 VIL1 TKFC PBLD INS-IGF2 TMEM176A OAF SOAT2 LPA FCN2 RELN DMGDH LRG1 BHMT MTARC2 AC005077.14 GBP7 LCAT
SERPINA6 MTTP TRIM15 UGT1A3 RNF128 VWCE ARHGEF10L CYB5A GOLT1A ADH1C RARRES2 ACSS3 HNMT CYP2D7 C8G PLA2G12B MAN1A1 AMDHD1 CCL15-CCL14 SP5 RNASE4 HABP2 GPD1 DQX1 SHBG

Transcription factor: MLXIPL (MLX interacting protein like)
